Organism: Homo sapiens
Source: miEAA, miRTarBase mature

microRNAs (38):
hsa-miR-1199-5p, hsa-miR-124-3p, hsa-miR-148b-3p, hsa-miR-19a-5p, hsa-miR-19b-1-5p, hsa-miR-19b-2-5p, hsa-miR-342-3p, hsa-miR-371a-5p, hsa-miR-371b-5p, hsa-miR-372-5p, hsa-miR-373-5p, hsa-miR-377-3p, hsa-miR-3921, hsa-miR-3939, hsa-miR-3973, hsa-miR-4264, hsa-miR-4303, hsa-miR-4328, hsa-miR-4468, hsa-miR-4643, hsa-miR-4650-5p, hsa-miR-4653-5p, hsa-miR-4690-5p, hsa-miR-4749-3p, hsa-miR-4797-3p,
hsa-miR-483-3p, hsa-miR-520g-3p, hsa-miR-520h, hsa-miR-5589-3p, hsa-miR-593-5p, hsa-miR-605-3p, hsa-miR-616-5p, hsa-miR-6736-3p, hsa-miR-6751-3p, hsa-miR-6780a-3p, hsa-miR-6892-3p, hsa-miR-767-5p, hsa-miR-8485

microRNA set: PKP1
